GO term: chloride-activated potassium channel activity
Species: Gallus gallus
Database: Gene Ontology annotations
Description: Enables the transmembrane transfer of a potassium cation by a channel that opens when a chloride ion has been bound by the channel complex or one of its constituent parts.
Identifier: GO:0070089
Parent terms: is a potassium channel activity; is a monoatomic ion-gated channel activity; is a ligand-gated monoatomic cation channel activity
Aspect: molecular function
Evidence codes: IEA electronic annotation

Genes annotated directly (1):
- KCNT2 (potassium sodium-activated channel subfamily T member 2): enables, IEA
